Organism: Caenorhabditis elegans
Source: Gene Ontology annotations
Aspect: biological process
Evidence codes: IBA biological aspect of ancestor

Genes annotated directly (2):
- pfd-5 (putative prefoldin subunit 5): involved in, IBA
- F35H10.6 (Spindle and kinetochore-associated protein 2): involved in, IBA

GO term: RNA polymerase I assembly
The aggregation, arrangement and bonding together of a set of components to form the eukaryotic RNA polymerase I complex.
Identifier: GO:1990113
Synonyms: DNA-directed RNA polymerase I complex assembly; RNA Polymerase I complex assembly
Parent terms: is a protein-containing complex assembly
